Organism: Mus musculus
Source: Enrichr library Allen Brain Atlas
Set type: genes expressed above or below the brain average in a brain structure
Resource: http://www.brain-map.org/

Up-regulated or higher (301):
Gtf2h2, Rpl23, Ddr1, Prkacb, Cst3, Rps19, Tra2b, Ndn, Lca5, Usp11, Cyyr1, Stard4, Il27ra, Lrrc15, Hoxa3, Oprm1, Adhfe1, Ctdsp1, Pcsk1, Fign, Wsb1, Lrrc36, Sec24d, Fscn2, Zmym3,
Cd99l2, LOC728392, Mageh1, Ormdl1, KIAA1024L, Magohb, Rpl37a, Fcgr2b, Nlrc4, AW554918, Psme1, Foxj1, Mast4, Sema6c, Il10rb, Zcchc12, Tril, C20ORF194, Neu2, Cadm1, Galr1, C17ORF80, Gpc3, Rcn2, Siglecl1,
Plxnb2, Cct5, Crtc3, Amy2b, Slc37a1, Angpt1, Caprin2, S100pbp, C16ORF52, Senp7, Aldoc, Get1, Abat, Dnajb9, Dicer1, Spint2, Slc30a10, Tex22, Grik1, Taf9b, Tigd2, Mtif3, Dlk1, Hnf4g, Acadvl,
Tm4sf20, Marchf7, Scap, Zdbf2, Ddx55, Huwe1, Rxfp3, Pgrmc2, Zfp521, Ece2, Commd8, Avp, Prmt2, Gpx3, Esr2, Rpn1, Eef1a1, Cspp1, Canx, Rbbp6, Kcnk16, Calb1, Prkch, Parp8, Arhgap27,
Arhgap36, Slc13a5, Glg1, Ppp2r5d, Frat1, Il4ra, Pdia6, Rpl35, Usp29, Frmpd2, Atoh1, Ilk, Gpx1, Stx3, Glp1r, Dnai3, Peg10, Zcchc18, Rabif, Cd93, Xbp1, Aoah, Gpr17, Adgrg1, N4bp2,
Th, Hmmr, Ring1, Tmem176b, Slc25a13, Dynlt4, Gabrg3, Pcsk1n, Apoa5, Ddx39a, Arl4a, Aspm, Gabrg1, Epm2aip1, Fezf1, Surf4, Pdgfra, Magel2, KIAA1244, Tll1, Arl10, Ctxn2, Pgrmc1, Ints8, Ttll8,
Glb1, Snx33, Tmem41a, Slc8a3, Erp29, Npb, Crh, Abhd8, Mapk15, Tm2d3, Gpr101, Cartpt, Wdr6, Tmed3, Ate1, Hsp90b1, Rsbn1l, Mamstr, Rhbdd2, Rps12, Ccdc82, Gjd4, Tmx4, Erg, Pdxk,
Cldn5, Rcn1, Ccdc180, Chrna2, Glra2, Tmx1, Tgds, Mzf1, Samd14, Galnt5, Otp, Tmem106c, Nktr, Mesd, Spink5, Gja1, Rgs5, Mov10, Tmed4, Kcna5, Sntb2, Blcap, Qpctl, Creb1, Tll2,
Slc7a5, Scg2, Ern1, Cfap100, Arvcf, LOC728763, Spcs2, Itgb1, Lfng, Grtp1, Clcn5, RSPH3, UGT2B7, Pmch, Gpld1, Rpl14, Rpl30, Stard3nl, Oprd1, Sgsm1, Rpl19, Cacfd1, Pcdh17, Bscl2, CTSV,
Gnai2, Ift81, Rgs2, Fxyd6, Clec1b, Tent5a, Nnat, Cd200, Baiap3, Pdia3, Rest, Oit3, Etfa, Gns, Tspan3, Greb1, Galns, Gprc5c, Calcr, Cdh1, Pcdh18, Atp13a5, Ipo9, Gfi1, Bank1,
Ngb, Ulk3, Fbxo10, Fhl1, Hap1, Dync2h1, Krt8, Dhrs9, Rpl10, Cbln4, Tro, Itih3, Nenf, Pcbp4, Oxt, Reln, Hspa5, Cish, Lrpap1, Gdpd2, Trh, Pitpnm1, Efcab9, Sim1, Pde6h,
Peg3, Gabrq, Id4, Hyou1, Calb2, Fads2, Gkap1, Ssr1, Got1l1, Acsm5, Agbl2, Aatf, Podxl2, Nphp3, Tnpo1, Slc2a1, Mbd6, Esr1, Cdh5, CYP2J2, Cnn2, Gbx1, Spef2, Tsr2, Rps2,
Rnpc3

Down-regulated or lower (300):
Nr6a1, Tfdp2, Cnksr1, Zfp69, Dpp7, Bri3, Urb2, Mindy2, Tmem107, Scx, Tgfbr2, Ntng2, Mro, Coq6, Magea10, B4galnt3, Itgb1bp1, Eri2, Kdm2b, Urb1, Kcnk6, Acot1, Ndufa1, Tnni2, Klhdc7a,
Wdr44, Cldn16, Pibf1, C16ORF93, Septin6, Erich6b, Zfand1, Coq8a, Tbc1d22a, Calhm4, Igfn1, Apobec2, Tbx19, Manea, Tmem60, Ocstamp, Fbxl14, Aloxe3, Hfe, Pofut1, Ankrd33b, Recql, Sec14l4, Ranbp6, Chd9,
Mtpap, Plekho1, Dhps, CYP2C8, Rbpj, Syap1, Lrrc56, Vwde, Clip1, Fanca, Prkd2, Hormad2, Marchf10, Gtf2a1, Trdmt1, Acyp1, Acox2, Hspb1, Mab21l3, Ccng2, Rbp7, Tmem116, Glrx3, C16ORF78, Cela2a,
Nudt17, Lama5, C8ORF59, Fhip1a, Cd226, Atp6v1g3, Tmem140, Mmp2, Nufip2, Gpr150, Taok3, Pabpc1l, Asb12, Rnf144b, Plk1, Il1rapl2, Zbtb11, Amn, Pdzd8, Sertad3, Krt36, Nif3l1, Csta1, Tiprl, Ggt6,
Sesn2, Gpsm3, Or2v2, Gins3, Ptpmt1, Stac, Bpifc, Pgap6, Filip1l, Siah2, KIAA1614, Mrc2, Rab4b, Cyb5d2, Fpr2, Faf1, Tmem69, Asgr1, Krt76, Fbxo27, F13b, H2aj, Tnfsf4, Oaz3, Epgn,
Fkbp7, Fbxl15, Depdc1a, ZNF469, Lcp2, Tbp, Mzt1, Ube2b, Recql4, C8ORF82, Chit1, Ccr7, Knl1, Mageb5, Hnrnph2, Gna13, Or2c1, C1ORF106, Tpx2, Zfp422, Cdx4, REN, Gcdh, CXORF21, B3gnt4,
Pram1, Rbpjl, Hspb6, Omd, Cd2, Cln8, Pgap3, Polr3a, Or10s1, Pfkfb1, SLC22A25, Pop1, Hltf, Syce2, Cyp27b1, Crygd, C7ORF62, Nol8, Kcnc3, Hyal2, Ints6l, Amz1, Mark2, Fam111a, Zdhhc18,
Zfp217, Tirap, Slc25a37, Ddx19a, Mcm5, Nlrp12, Ubiad1, Saxo4, Caln1, Cfap251, Ccdc14, Tmem37, Osr1, Clec12b, Scgb1a1, Mrpl41, Polr2h, Vti1a, Syngr4, Pus10, Cby2, Efl1, Crtam, Arl13a, Sigmar1,
Sftpa1, Atg14, Bach2, Stat5a, Commd2, Sap30bp, Ranbp3, Otc, Iqcg, Plin3, Rassf6, Rbm28, Dna2, Antxr1, Asf1a, Rrp1b, Exoc2, Lactb, Ppie, Clvs2, Mlxip, Dppa5a, Actrt2, Clrn1, Zfp526,
C8ORF58, Fsip1, Jakmip2, Zbp1, Asb1, Slc19a3, CCT8L2, Ccdc93, Slc37a4, Mcts1, Gpr18, Tufm, Or4e2, Chchd7, Snx7, Cdc37, Hoxb9, Cdc42bpb, Rabep2, Gpatch8, Ddx20, Abcd2, Telo2, Scfd2, Slc7a2,
Zc3h4, Nphs1, Ift20, C6ORF163, Eno3, Tnni3k, Sftpd, C2cd3, Ubap1, Ulk4, Hsd3b2, Cnpy1, Clic3, F9, Armc3, Gfra4, Adam11, Ipp, Lig4, Taf2, Lrrk1, Ush1c, Gml, Ikzf5, Spic,
Arl6ip6, Gk5, Stab2, Lrit1, Irf4, Vnn1, Bloc1s3, Klhl6, Polr1f, Lrba, Ankk1, C9ORF3, Efcab7, Stap2, Septin12, Rab23, Ripk1, Slc25a21, Icam4, Zbtb43, Igfals, Uts2r, Tmem170, Anxa1, Actl7a

Set: Paraventricular hypothalamic nucleus, magnocellular division, medial magnocellular part
